Organism: Homo sapiens
Source: Enrichr library ARCHS4 IDG Coexp
Set type: genes whose expression correlates most with the named gene across public RNA-seq samples
Resource: http://amp.pharm.mssm.edu/archs4

Genes (299):
ABI2, AC007906.1, ACTL6B, ADGRL3, AGAP1, AKAP6, ANK2, ANK3, ANKRD12, ANKRD46, ANKS1B, AP3B2, APBA1, APC, APLP1, ARHGEF9, ARPP21, ATAT1, ATL1, ATP8A2, ATP9A, BASP1, BEX1, BEX2, BEX4,
BEX5, BMERB1, BNIP3P13, BRINP1, BSCL2, BTBD8, C14orf132, C18orf32, C2CD5, CACNA1E, CACNB4, CACNG8, CADM1, CADM2, CADPS, CALM1, CALY, CAMTA1, CCDC184, CCDC88A, CCNI, CD200, CDH18, CDK5R1, CDKL5,
CELF3, CELF4, CELF5, CEP126, CEP15, CHGB, CHL1, CHRNB2, CLVS2, CNKSR2, CNTN1, CNTN4, CNTNAP3, CPE, CRMP1, CSRNP3, CTNNA2, CTNND2, CXXC4, DAAM1, DCC, DCLK1, DISP2, DLG2, DNAAF9,
DNAJC12, DNAJC6, DNER, DOK6, DPP6, DPYSL2, DPYSL3, DPYSL5, DRAXIN, DYNC1I1, DZIP3, ELAVL2, ELAVL3, ELAVL4, ENO2, EPB41L1, EPM2AIP1, FAXC, FBLL1, FLRT3, FNBP1L, FRRS1L, FSD1, FUT9, FXYD6,
FZD3, GABRB3, GAD2, GALNT8, GAP43, GDAP1, GDAP1L1, GLRA2, GNAO1, GNG2, GNG3, GNG4, GPM6A, GPR155, GRIA1, GRIA2, GRIA3, GRIN2B, GRM7, GSTA4, HDAC1P2, HECW1, HS6ST3, IDS, INA,
ITSN1, JAKMIP2, JPH4, KALRN, KATNAL2, KCNK3, KIAA0408, KIAA1549, KIDINS220, KIF1B, KIF21A, KIF3A, KIF3C, KIF5C, KIFAP3, KLC1, LHFPL4, LLNLF-187D8.1, LONRF2, LRRC49, LRRC7, LSAMP, MAGI1, MAGI2, MAP1B,
MAP2, MAP6, MAPK10, MAPT, MARK1, MLLT11, MRPL37P1, MTMR7, MYEF2, MYT1, MYT1L, NALCN, NALF1, NAP1L5, NBEA, NCAM1, NDRG4, NEFL, NEGR1, NFASC, NMNAT2, NOL4, NOVA1, NREP, NSG2,
NTM, NTRK3, NUDT3, OSBPL6, PAK5, PBX1, PCDH17, PCLO, PCSK1N, PCSK2, PGBD5, PGM2L1, PKIA, PNMA2, PNMA8A, PPFIA2, PPP2R2B, PTPRD, PTPRN, PTPRN2, PTPRO, PTPRT, RAB3A, RAB3B, RAB3C,
RAB6B, RAB9B, RALGPS1, RBFOX1, RBFOX2, RBM17P2, RBM17P3, RCAN2, REEP1, RIMBP2, RIMKLA, RIMS2, RNF157, RNFT2, ROBO2, RORB, RP11-382A20.3, RP3-403A15.5, RPL12P24, RTN1, RTN4, RUFY3, RUNDC3B, RUNX1T1, SCG2,
SCG3, SCG5, SCN2A, SCN3A, SCN3B, SCN8A, SEPTIN3, SERINC1, SEZ6L2, SGIP1, SHISA7, SLC17A6, SLC37A3, SLC4A10, SLC7A14, SLITRK1, SNAP91, SOBP, SPAG9, SRCIN1, SRGAP3, SSTR2, ST18, ST8SIA3, STMN1,
STMN2, STMN4, STOX2, STXBP1, STXBP5L, SUGT1, SV2A, SVOP, SYT1, SYT11, SYT13, SYT14, SYT16, SYT4, TAGLN3, TBC1D24, TCAF1, TCEAL2, TCEAL5, TERF2IP, THSD7A, TLCD3B, TM2D1, TMEM130, TMEM14A,
TMEM178B, TMEM196, TMEM35A, TMEM59L, TMOD2, TRIM2, TSPAN7, TTC3, TTC9B, TTLL7, TUBA1A, TUBB2A, TUBB2B, UBE2QL1, UCHL1, UNC13A, UNC79, XKR4, XKR9, XPR1, ZC2HC1A, ZNF382, ZNF484, ZNF519

Gene list: PAK3 IDG kinase ARCHS4 coexpression
